Disease: elliptocytosis 1
Species: Homo sapiens
Database: GenCC gene-disease validity submissions
Identifier: MONDO:0012731

Genes (1):
- EPB41 (erythrocyte membrane protein band 4.1): definitive (semidominant, Ambry Genetics); strong (autosomal recessive, Labcorp Genetics (formerly Invitae)) PMID:6894932 PMID:7929842; strong (autosomal dominant, Labcorp Genetics (formerly Invitae)) PMID:1430200 PMID:6894932; strong (semidominant, PanelApp Australia) PMID:21839655 PMID:27667160
